abnormal glucose homeostasis
Homo sapiens, Harmonizome dataset GWASdb SNP-Phenotype Associations

Abnormality of glucose homeostasis. (Human Phenotype Ontology, HP_0011014)

Link: http://jjwanglab.org/gwasdb/gwasdb2/gwasdb2/go_trait/HP:0011014
Set type: phenotype
Association: gene-phenotype associations by manual GWAS curation
Measurement: genetic association by data aggregation from genome-wide association and other genetic association studies

Genes (1637):
CDH13, ADIPOQ, PON1, HLA-DRA, G6PC2, HLA-DQB1, TSBP1, INS, MTNR1B, TOMM40, CMIP, C6orf47, HLA-DQA1, HECTD4, NOTCH4, PRRC2A, ARAP1, BAG6, HSPA1L, PPT2, TIMP2, TNXB, HLA-DQB2, VWA7, MADD,
RNF5, ADCY5, TAP2, HLA-DOB, MICB, HSPA1B, GNL3, CFB, PBRM1, WHR1, C2, MSH5, SLC44A4, APOM, GIPR, PEPD, BTNL2, DDX39B, ATP6V0A2, GCKR, FAM107A, KNG1, ST6GALNAC3, HPR, ANKRD28,
MARCHF1, MSMO1, ARL15, GGT1, FSTL4, NCOA5, AOPEP, VPS13C, TCF7L2, MYRF, ZNF664, ZNF664-FAM101A, ST6GAL1, CDKAL1, EIF4A2, GPC6, EIPR1, SLC30A8, KCNQ1, WWOX, LPA, GLIS3, HHLA2, CCDC88C, PCSK1, NECTIN2,
SYT1, DLG4, NTRK2, MYO5A, TAFA2, IL2RA, CNTNAP2, OFCC1, SH2B3, DOCK4, ATP11B, MECOM, SRPK2, PITRM1, ADAM10, PTTG1, HIVEP2, MAGI1, APOE, ANK1, PDE3B, SLC10A6, RBMS2, PFKP, ALK,
NMU, PRKN, ABO, MBOAT1, GPA33, CAPZB, DNM3, PHTF2, RGS7, BCAT1, FADS1, FYN, MINDY2, ITPR1, KALRN, ACOX1, CFAP100, ASTN2, HOMER3, HERPUD2, FDX1, SYN3, SCAI, JAKMIP1, LOC643339,
SLC6A13, KRT71, ASB7, RPS26, LRRC4C, ITPR2, KCNK3, KIF26B, CDH23, TNRC6B, NIBAN1, PTPRD, NT5DC1, GREM2, PALLD, STAT4, EPHB2, HNF1A, FTO, WIPF1, SORCS2, PRKG1, HMMR, CCBE1, PTPN12,
DNAJC15, SLTM, WLS, PANK1, LOC100506368, FZD4, RNF217, RALGPS2, VRK2, ERBB3, IGF2BP2, LY6G6C, GPANK1, SERPINE1, COBLL1, GCK, IGF2, HKDC1, ACKR1, LMO7, SKIC2, MAEA, LOC646736, BACE2, KIAA0825,
GRIK2, PTPN2, RORA, CLEC16A, NAA25, SPAG16, TENM4, ARHGAP22, CTLA4, PLG, TRPM3, SGF29, EHMT2, HLA-DQA2, C6orf15, BRD2, CUX2, DNAJC27, TCF19, HCP5, LARGE1, BACH2, MICA, AGPAT1, TENM2,
ZFAND3, DAB1, CSMD1, PTPRM, GPSM3, GABRA4, RBFOX1, CTSH, CDKN2B-AS1, LOC100294145, ENOX1, HLA-C, HLA-B, UNC5C, BLTP3A, ZNF827, CRY2, IGF1, BMAL1, RASGRP1, CACNA1C, MACROD2, PPARG, IFIH1, HS6ST3,
ASIC2, FLOT1, CNTN4, PDLIM5, PPM1H, PDZD2, RYR2, NUCKS1, ZKSCAN8P1, ZNF483, JAZF1, PSORS1C1, THADA, C12orf43, PDE10A, SULF1, CELSR2, NAV2, OPCML, GRK5, HCG18, PTPRT, LIMK2, NRG1, ABHD16A,
NCALD, SEZ6L, MYH9, SGSM2, FYB2, LOC100287329, POU5F1, RYR3, CTNND2, ABCA4, MUC21, ATF6, WFS1, TMEFF2, BLTP1, EXOC3L4, SMYD3, GSDMB, C12orf60, RPS6KA2, RBM47, SLC16A13, SLC2A2, CTNNA3, SVIL,
ADAMTS9-AS2, MYO5B, RFK, KCNJ6, NPAS3, RNF39, OASL, LTBP1, AFF3, USH2A, ISM1, EFR3B, ABCC4, VEPH1, MUCL3, PDGFC, GCNT1, ATP10A, OSBPL3, GPC5, CUBN, BNC2, BCL2, DNER, ABCF1,
LOC728755, PLXDC2, NEDD4L, KIF16B, KCNK16, PCNX2, BCO2, YAP1, AGBL1, SKAP2, LINC00578, MAGI3, FMN1, PSORS1C3, ARHGEF7, RETN, SLC9A9, EXD3, FCRL3, SIRPG, HNF1B, CLSTN2, INPP4B, LPAL2, GABRB3,
COL1A2, ITGA8, ERBB4, AP3S2, CD69, TAP1, HPSE2, RNF185, GRHL2, PRKD2, SNX29, CDC123, TNNI3K, PDE3A, ERC2, AKAP6, RPTOR, CNTN1, POLR1H, CD36, SASH1, MAP3K15, LY6G5B, KCNJ11, LOC100128714,
PRKCQ, ELMO1, SFI1, HMG20A, SGCZ, TRIM31, ADGRD1, LOC157273, LOC339529, PDE4B, CHN2, PSMB8, TYK2, MEG3, ZBTB16, TGFBR3, SLC24A3, PDE1C, TRIM40, FADS2, MCM8, BTG1, SETBP1, MAML2, CCDC33,
ABCB11, LY6G6E, SDK2, PRC1, GPSM1, NTN1, SORBS1, PCSK5, AGER, NRXN3, SLIT3, NTM, HNF4A, HCG23, ZBTB20, INSR, ADGRL3, SH3BP4, DGKB, PPP1R18, FHIT, PLXNA4, MAN2A1, IZUMO1, ANKS1B,
RIMS2, PARD3B, PRR16, JMJD1C, NKAIN3, KDM4C, PSORS1C2, IQSEC1, PCDH9, CHST11, CAMTA1, UBE2E2, FOXP1, NRG3, MAGI2, EYA2, SHANK2, NEBL, LHFPL6, TTC39B, RAPGEF1, CADPS, PALM2AKAP2, SV2B, SRGAP1,
CD226, TP53INP1, HTR7, TMEM132D, PEX5L, WWC1, CNTN5, CACNA1D, LDLRAD3, ZNF71, SLC25A26, NPHP3-AS1, COL13A1, DSCAM, CFAP61, CLU, ADAM12, BCKDHB, RAB6B, PPP1R37, CDH12, IL7R, THOC5, TMEM135, LPAR3,
VARS2, LMO1, SEMA5A, SEMA6D, CCNQ, UBASH3A, STEAP1B, ZFAT, PRICKLE2, PBX1, ABI3BP, ZDHHC21, SLC12A9, TNKS2, NR3C2, PRDM2, DNAH7, B4GALT6, SMARCA2, GRIA3, BCAS3, TH, TRIP6, PRLR, LIPC,
CSMD3, LUZP2, RFTN1, C11orf65, SRR, RPL3L, MALRD1, PTPRG, GRAMD1B, NOL4, COL19A1, PCSK2, NPSR1, RPSAP52, AHCYL2, HCG9, SLC8A1, LRRTM4, APP, SLC22A3, ENTREP2, CREB5, PIEZO2, KCNQ3, HIVEP3,
ARHGAP42, PHACTR2, DLG2, COL4A2, TBC1D14, CPVL, SYNPO, IL12RB1, CAPSL, EFCAB8, PLS1, COL4A1, KIF11, CDA, RELCH, ROR1, CNTN6, SLIT2, HLA-DPA1, BMPR1B, MRPS35, PIGN, XIRP2, TMPRSS15, AFAP1,
GAB3, FGF21, LAMA1, DLGAP2, LOC100289495, CDH5, SLC14A1, ST3GAL1, N4BP2, ANO2, PANX1, FBXL17, KSR2, HCG26, VGLL4, PDSS1, IL18, BRIP1, PDE6C, PTPN5, GAP43, FGF12, CERS6, PDE4D, GNA14,
LPP, GRM5, WDR86, COLEC12, TVP23C-CDRT4, FBXO32, UBE2D3, SOX5, PSD3, LRRC32, DPYD, MCTP1, ENPP5, ABCA13, APOLD1, LINC01630, TRMT9B, ZNF536, MYOM3, FBXL7, SLC26A9, CPPED1, VKORC1L1, HDAC4, SRGAP3,
RGS6, DDX31, PHLPP1, KCNIP4, ACOXL, NCKAP5, NEGR1, ZMAT4, IGSF21, ARHGEF28, AGAP1, COBL, DPF3, DAPK1, HS2ST1, ZNF385B, RAB3GAP1, SGCG, SNTG1, IL10, SLC35F4, ZNF521, ANKS1A, DNAJC25, HYDIN,
PACRG, SLC9B1, GALNT13, ANKRD16, IQCJ, XYLT1, KCNJ15, DSCAML1, TCP11L2, MTUS1, KRT81, PSKH1, LY6G5C, NR5A2, BCAR3, ATP6V0A4, FRY, MCTP2, ZDHHC7, NRXN1, ARPP21, CSRNP3, PTPRN2, DYNC1I1, STT3A,
XPNPEP3, CACNA2D1, ROBO2, MYH16, MTHFD1L, ITGA9, CASP8, RPP30, SH3BGR, COL5A1, NPRL3, OR2L13, ERG, NETO1, PHACTR1, KCNMA1, ARHGAP24, PRICKLE1, SV2C, SDHAF4, TXNRD1, CAMK4, MAML3, DNAH11, CAMK1D,
DCC, RBMS3, CDH11, GRM7, CSGALNACT1, ZNF610, NKAIN2, LRFN2, LINGO2, GYPC, NDST4, COL6A3, MARCHF11, PDCD6IP, APOC4, TRAPPC9, SCN7A, ALMS1, SAMD3, RIMS1, TYSND1, DUSP16, MIR31HG, GRIN2B, TAFA4,
NOTCH2, VPS26A, RBMS1, MAPRE2, LTA, OR51B5, FOCAD, DCP1B, PPIL6, MATN2, LOC100129345, MCUB, LST1, ADCY8, CACNA2D3, SGK1, PDE11A, ZFHX3, DPT, WDR70, MYO3B, CARD9, CLEC2D, DDX54, MSI2,
TIMP3, HHAT, ANK3, POU6F2, ALDH18A1, FLJ45872, NCSTN, PPFIA2, TAFA5, DTNA, DNAH6, TLR7, SRRT, GLP2R, WASF1, C2CD2, SNX10, CDC40, IRF4, ZCCHC24, PPFIBP2, DIRC3, RNF212, TBCA, RAD51B,
CRB1, SNORD48, DPEP2, CTBP2, SLC36A4, TAFA1, NFATC2, SAMSN1, HLA-DPB1, CHD7, C1QTNF6, PRKCB, NID1, SH3BP5, AVEN, STK38, MMS22L, SNED1, KCTD20, NELL1, VWF, LDB2, PKD1L2, SCARB1, SEMA3A,
PPP2R2B, MPP7, PLCL1, LY9, ECM2, FGD4, COL26A1, STK32B, CPEB3, LOC349160, LRP1B, FMNL2, VPS41, FAM163A, MYOM1, SYNDIG1, ATP1A1, ATXN1, ADGRB3, CDH4, ATM, SLC9B2, CADM2, USP53, MYT1L,
BRCA2, CNTNAP4, GDAP1L1, BBOF1, SYN2, SNX7, HK2, AHI1-DT, PRDM6, SUGCT, NPAT, GALNT17, THBS4, SOS1, MGLL, MYO16, CNTLN, PRKAR2B, CCDC102B, BCL3, UCHL3, MYSM1, PPARGC1B, PEBP4, GCC1,
THSD4, KIF6, UVSSA, ARHGAP15, SHB, HLTF, RUNX1, PGM1, ATP11A, JPH2, BICC1, TBC1D4, ITGA1, RASGRF2, SMAP1, TIMMDC1, LOC285692, SBF2, CRACD, DNAH2, JAZF1-AS1, IL2, C3orf85, NRP2, SAP30L,
MYRIP, ITSN1, TLK1, VTI1A, SLC2A9, CADM1, DARS2, ZSWIM3, PDZRN3, BEST3, DLGAP1, RIN2, HPS4, PRIM2, ZFP36L1, TMEM163, CALM2, PLA2G4C, BST1, SPARC, MPPED2, SCN2B, SSU72, TNFRSF11A, IDE,
AQP4-AS1, FAT3, AHI1, PRKAG2, ELOVL2, MAP3K1, TEX12, NALF1, GALNT18, DHRS11, BORCS8-MEF2B, NR1I3, MS4A6A, MGAT1, SHISA9, NCKAP1L, ROR2, RARRES1, CENPW, LOC100506532, CACHD1, KIRREL3, SCUBE1, SLC22A23, RHOU,
RNF10, GAS2, FOXK1, ADGB, ETS1, HRH4, GABRG3, PDE8A, SPATA16, MORC1, PRMT8, RAB3IL1, ZNF512, TOMM7, CORO2A, TSHZ1, ADAD1, PPARD, PVT1, SNRPN, CARS1, CD2BP2, NUPR1, PUS7, TBC1D10B,
USP3, HDAC9, AKR1E2, KLHL42, LOC100506023, OSCP1, DPP4, SLCO3A1, COMMD6, SCARB2, ABCA1, TFIP11, TRPM1, CACNG2, CLPTM1L, CNTN3, NTMT1, LOC100505718, PTH1R, ZNF804B, CWF19L2, BPI, TVP23B, CCNJL, PTGFRN,
CREG2, ZNF615, CASR, TNRC6A, SLC30A4, ENPP3, ACHE, SYK, PTCHD3, C6, CCDC102A, TCERG1L, PIWIL4, SHROOM2, OPRM1, EP400, SPATA31H1, SPECC1, ADGRV1, FST, POGLUT3, VAV3, MAP7, LINC00486, ASAP1,
LAMA2, CLPTM1, LOC100288798, GNLY, NRIP1, LINC02389, CLIP4, ARGFX, CFDP1, LOC388813, SLC13A1, CACNG3, SRP68, ZNRF1, XXYLT1, SRPRB, DNAH8, VPS13A, HIGD1C, ANKH, SLC44A3, CR2, TMPO, SAMD12, USP12,
CETP, NMNAT2, PRR11, ZNF239, RGS17, CD58, STK32C, CHUK, CR1, ABCC8, PER3, OTULINL, ABHD17C, SULT1A2, NOX5, DOCK5, STUM, ICA1, ACP7, SULT4A1, LPIN2, PRR22, MPHOSPH6, RPL6, PREX2,
PRR14L, MGAT5, TRAFD1, CCDC92, RSPO3, NUDT8, SUPV3L1, ZFAND6, DSG3, KIAA1671, MSRB3, AKAP11, ZNF608, VAV2, IFT38, TSPAN5, MAPK14, SYNE3, LRMDA, DDX20, CCDC175, GRB10, GRIK4, TMEM108, KRT74,
ALX4, IPPK, ADRA1A, ABCA8, GLRA3, PICALM, HEPACAM, MED27, LOC100507205, DOK6, PRKG2, IL1RAP, NUDT21, TNFRSF1B, KCNAB1, CCDC6, AMZ1, SAMD5, EXT2, PDE4A, SLIT1, FHOD3, CTSB, QSOX1, BAALC,
LMX1B, ARHGAP26, GNB3, USP5, ZNF8, OXR1, MAN1A1, LINC00477, SLC24A4, LRP11, ABCA7, SRBD1, DSG4, CAMK2D, CGNL1, ST6GAL2, VAX1, CFAP53, MMP26, ATP9B, ZNF451, AQP9, PEAK1, CHODL, PTGES,
GABRE, COX7B2, EMSY, NTN4, HORMAD2, TEX41, TPI1, TBC1D31, SPEN-AS1, ALS2, BRD7, ME3, HLA-DRB1, TBL1X, KIAA1217, SLC16A9, HECTD3, COL4A3, SANBR, MAP3K11, GRIK1, SLC12A3, TMED7-TICAM2, ATRNL1, SPOCK1,
TMEM260, MANBA, PTEN, PGPEP1L, GULP1, PDE5A, LOC399715, MPPE1, TBCD, SYT14, LHX6, KIF17, RNF34, SUCLG2, INKA2, APLF, TRPC1, NFIA, PCNX1, EMBP1, TLE2, CDHR3, ADAMTSL1, PDXDC1, ZNF626,
TIAM1, EYS, IFNGR1, MPRIP, PYY, RETREG1, ATP8A1, BEND3, DTHD1, THSD7A, NAALADL2, SLC38A7, ATXN7, BCL11A, CYP4A11, LAMC2, ELMOD3, TMED3, EPHA4, FER, USP45, AP4B1, ZNF365, SLC35F1, SH3YL1,
MUM1, PAX9, LOC100506944, TINAG, CFH, UBE3C, THRB, TTC23L, NXPH1, LRRC23, SLC14A2, DPP10, PTPN11, LDLR, KNSTRN, NUTF2, CFAP221, LY96, SLC12A8, DIPK1B, LOC643542, DDOST, MAP3K20, LOC646730, C8orf34,
SARDH, COL18A1, SH3RF2, PIGL, PODXL, APOB, HAPLN1, SORBS2, PPP2R2C, CAV2, GPM6A, KLK14, PTPDC1, CTSA, ANKRD50, TSNARE1, FRMD4B, SAA2, PLEKHA2, RNF8, IQGAP2, SLC20A2, SPEN, ZNF350, ANK2,
PRCP, TBX10, IL34, LY86-AS1, KCNK17, TTC39A, NOX4, KCNN2, EPHA3, SRL, DCDC2, CORO1C, P4HA2, GPR20, FLI1, LINC01194, GRM4, MICU3, RNLS, RTL1, GLIPR1, KLHL1, NAV3, LEMD3, GEMIN4,
ZBTB38, ESPL1, AJAP1, TTC41P, GPATCH1, REXO6P, DNAH9, COX4I1, MAP3K13, CBFA2T3, PUS10, GRID1, DMD, ALPP, FGD3, ZCCHC14, PINK1, TSHR, EML6, PLEKHG7, ACER2, TSPAN15, TFDP1, VSIG10, WDR93,
CYRIB, BMERB1, ING3, FUT2, CDHR5, TTC38, ZNF836, ENO4, PDE8B, PRKCA, IQGAP3, RANBP3, C7, WDPCP, NLGN1, HRH1, ODF1, PLOD2, ERO1A, FITM2, ZNRF3, TMC1, MS4A14, LEKR1, NFIC,
DRC8, PARP4, CD28, CRYZL1, SLC6A20, KCNN3, GP6, CEP135, DNAI3, KIN, ADAMTS9, SMS, MITF, TNFRSF21, PRR5, TULP4, IKBKB, MIDN, TUBGCP6, SYNE1, THSD7B, SNTB1, SMAD7, LEPR, ANKRD53,
PIK3R5, CCDC60, CDH17, CNGB3, PGBD5, TMEM170A, D21S2088E, FLVCR1, TFAP2B, SEC16A, GPHN, MEGF10, MIR100HG, OTUD7A, KRR1, AFAP1L1, GALNT10, PLCB4, CRYBA4, CAPN9, C8B, UBE2G1, SLC25A21, TTC13, RNF149,
FBXW7, GNAO1, ADA2, EXOC2, KCTD19, PLEKHG4, BIN1, BASP1-AS1, LNPK, PLA2R1, CACNA2D4, DHRS12, UBASH3B, DYSF, INPP4A, KCNA2, ACACB, MAP3K5, PLB1, MRPL1, GJA5, HTR5A, AHNAK, GSG1L, SLC6A6,
GSPT1, PGLYRP4, C4orf50, REV3L, JKAMP, SDK1, ARMC2, ITPR3, SGSM1, RBM18, RUNX2, WDFY4, LOC100505498, BUD13, GJA9-MYCBP, DOCK8, HS3ST2, LOC100506869, SERPINF2, SPATS1, TSLIG3C, MAD1L1, IPCEF1, TMEM120B, CLUL1,
LVRN, ZDHHC19, TBC1D15, TMEM63C, MFAP5, KDM2B, TFRC, CHL1, EFR3A, KANSL1, LRRC36, VWA8, ABTB2, PAX2, SLC12A1, TNIP1, MED11, GALNT2, FXYD1, GABRG1, LOC645513, EGFR, LOC440704, EDIL3, RNF220,
CDYL2, TGFBRAP1, AKT3, ITGB8, DENND1A, SACK1H, JAK1, MYH11, MSH6, TBC1D1, APBB1IP, ZNF202, RNF17, VTCN1, ADGRA3, SIK3, SNHG28, CYP2U1, CENPL, NCOR1, MICOS10, LARP1B, SLC25A37, EPHB1, TSPO,
ARPIN-AP3S2, PLIN3, HPF1, LOC284661, TSPAN8, ZNF335, ZNF622, L3HYPDH, PVR, NOD1, CFAP144, TTC12, SLC4A5, ITGB3, DEF8, MRPS33, CDH20, CFAP54, TMF1, AUTS2, CNBD1, LOC400682, MGAT4C, PBLD, COL23A1,
CPAMD8, CELF2, TTC19, ZBTB41, LMCD1, IL15, SORL1, SNCAIP, RALGAPA2, EFTUD2, MYO18A, SPNS3, PRTG, FABP2, ATP8A2, EFNA5, MEIS1, SPTB, MOB3A, PELI1, NUP214, PLCG2, DEMA1, CA10, WIPI1,
ARHGAP8, SAGE1, PDYN, CCR3, GPATCH2, KDSR, GRIN3A, C5orf63, C9orf72, STAC, L3MBTL4, UBE2N, LAMB1, MIRLET7BHG, GDNF, SF3A2, PYHIN1, FSTL5, DTD1, FAM204A, KLHL29, EPB41L2, PRAMEF12, PTDSS1, BNIP3,
MTHFSD, TBC1D5, GALNTL6, NCOA1, ESF1, MAP3K4, TTLL11, RHBDL2, FAM20A, CA5A, HGF, LIN28B, L3MBTL3, ANKRD40CL, CASP4, ERV3-1, SLCO6A1, DCDC2C, SCLY, OSTF1, CABLES1, KDM3A, TMEM181, LHPP, ADAMTS16,
PPP1R14A, MLKL, PEX7, NDUFS1, SYT17, RTF2, PRDM11, FRMPD2, MAST4, IQGAP1, MRPS18A, BMP6, CMKLR2, B4GALNT3, WFDC1, SPIRE1, MLIP, ANP32CP, TRMT10A, TRPC6, GBF1, RFTN2, TSPAN18, ARGLU1-DT, CXCR6,
FGD5, WDR64, C1S, DSG1, C12orf57, ATRN, TMTC1, TMEM45A, DHRS3, LILRB4, FCHSD2, TRRAP, XPO1, MBP, RRAS2, AGBL4, P2RY2, FRMD7, ESPNP, ZBP1, FA2H, ADAM30, C1QA, LOC643770, SELE,
VSX2, SLC1A1, MROH8, RBFOX3, USP34, LIN52, EPHA5, CCDC146, SLC25A43, LCP2, CERS3, PIK3C2A, PTGR3, CEMIP, STON1-GTF2A1L, SEC16B, PLEKHG3, VAT1L, LPGAT1, STXBP4, GLG1, NPR2, SLC6A7, LOC100506497, CACNA1I,
RAP2A, PIP5K1B, TYR, SLC7A2, NTRK3, HHIP, UNC13C, MS4A4A, CPNE4, TNS3, DNAAF19, ALDH3A1, ARFGEF3, HADHA, MAPKAP1, CEMIP2, RPN2, LIMCH1, ASPH, SMARCAD1, TRIO, NIPA1, KRT2, OVCH1, LMX1A,
SLC16A7, ARHGAP6, UNC5B, RFC2, NPAS2, PCCA, ENTPD5, DPP8, RAB27B, USP10, LRP6
